Organism: Schizosaccharomyces pombe
Source: PomBase single-locus phenotype annotations

Genes whose perturbation gives this phenotype (1):
- trz2 (3'-tRNA-processing endonuclease Trz2): trz2+ (wild_type, Overexpression, microscopy) PMID:30393157

Phenotype: increased level of carbohydrate metabolism gene mRNA during vegetative growth
A cell phenotype observed in the vegetative growth phase of the life cycle in which the amount of one or more carbohydrate metabolism RNAs measured in a cell is higher than normal (i.e. higher than observed in wild-type cells). Carbohydrate metabolism RNAs are transcribed from genes whose products are involved in metabolism of one or more carbohydrates.
Identifier: FYPO:0006783
Synonyms: increased level of carbohydrate metabolism gene RNA during vegetative growth; increased level of carbohydrate metabolism gene transcripts during vegetative growth
Parent terms: is a increased RNA level during vegetative growth
